Organism: Mus musculus (genes given as human orthologs)
Source: Harmonizome dataset MPO Gene-Phenotype Associations
Set type: phenotype
Association: gene-phenotype associations from phenotyping studies of knockout mice
Measurement: association by various assays depending on phenotype

Genes (60):
ACOX1, ADK, AGPAT2, AHR, ARF6, ARG1, ASAH1, ATF4, BAG3, BICC1, BPNT1, BUB1, CBFB, CBS, CYP19A1, DECR1, EPO, EPOR, FAH, FEN1, FLI1, FOXP3, GATA1, GIMAP1-GIMAP5, IDUA,
KITLG, KLF1, KLF2, KRAS, LACTB2, LEP, LIG1, LPIN1, MAPK14, MTHFD2, NEIL1, NF1, NFE2L1, NODAL, NOTCH1, NPC1, NR1H3, NRAS, PCK1, RAF1, RELB, RUNX1, SEC61A1, SENP1, SIN3B,
SIRT7, SLC19A1, SLC20A1, SLC22A5, STAT5B, TCEA1, TMEM14C, TTC7A, ZFP36L2, ZFPM1

Gene set: pale liver
liver lacking normal coloration, often refers to bloodless condition (Mammalian Phenotype Ontology, MP_0000603)
Link: http://www.informatics.jax.org/searches/Phat.cgi?id=MP:0000603
